Organism: Mus musculus
Source: Enrichr library MGI Mammalian Phenotype 2017
Set type: genes associated with a phenotype

Genes (55):
- Acot13 (acyl-CoA thioesterase 13)
- Adipor2 (adiponectin receptor 2)
- Agrp (agouti related neuropeptide)
- Akt1 (Akt serine/threonine kinase 1)
- Akt2 (Akt serine/threonine kinase 2)
- C1qtnf5 (C1q and tumor necrosis factor related protein 5)
- Cav1 (caveolin 1, caveolae protein)
- Cbl (Cbl proto-oncogene)
- Ccny (cyclin Y)
- Cdkal1 (CDK5 regulatory subunit associated protein 1-like 1)
- Ces1g (carboxylesterase 1G)
- Crbn (cereblon)
- Scp2 (sterol carrier protein 2, liver)
- Cxcl14 (C-X-C motif chemokine ligand 14)
- Dgat1 (diacylglycerol O-acyltransferase 1)
- Fabp1 (fatty acid binding protein 1, liver)
- Foxo1 (forkhead box O1)
- Foxo6 (forkhead box O6)
- G0s2 (G0/G1 switch gene 2)
- Gatm (glycine amidinotransferase (L-arginine:glycine amidinotransferase))
- Helz2 (helicase with zinc finger 2, transcriptional coactivator)
- Hif1an (hypoxia-inducible factor 1, alpha subunit inhibitor)
- INS
- Jund (jun D proto-oncogene, AP-1 transcription factor subunit)
- Lep (leptin)
- Lrp6 (low density lipoprotein receptor-related protein 6)
- Mapk8ip1 (mitogen-activated protein kinase 8 interacting protein 1)
- Mgll (monoglyceride lipase)
- Negr1 (neuronal growth regulator 1)
- Nr1d1 (nuclear receptor subfamily 1, group D, member 1)
- Nr2c2 (nuclear receptor subfamily 2, group C, member 2)
- Pank1 (pantothenate kinase 1)
- Pck1 (phosphoenolpyruvate carboxykinase 1, cytosolic)
- Plin2 (perilipin 2)
- Pon3 (paraoxonase 3)
- Ppard (peroxisome proliferator activator receptor delta)
- Ppargc1a (peroxisome proliferative activated receptor, gamma, coactivator 1 alpha)
- Prkab1 (protein kinase, AMP-activated, beta 1 non-catalytic subunit)
- Prkar2b (protein kinase, cAMP dependent regulatory, type II beta)
- Prkcd (protein kinase C, delta)
- Ptpn11 (protein tyrosine phosphatase, non-receptor type 11)
- Retn (resistin)
- Cd36 (CD36 molecule)
- Scd1 (stearoyl-Coenzyme A desaturase 1)
- Serpine1 (serine (or cysteine) peptidase inhibitor, clade E, member 1)
- Sertad2 (SERTA domain containing 2)
- Sik3 (SIK family kinase 3)
- Slc13a5 (solute carrier family 13 (sodium-dependent citrate transporter), member 5)
- Slc27a5 (solute carrier family 27 (fatty acid transporter), member 5)
- Socs2 (suppressor of cytokine signaling 2)
- Sox17 (SRY (sex determining region Y)-box 17)
- Sra1 (steroid receptor RNA activator 1)
- Srebf1 (sterol regulatory element binding transcription factor 1)
- Stard10 (StAR related lipid transfer domain containing 10)
- Tlr4 (toll-like receptor 4)

Gene set: MP:0009356 decreased liver triglyceride level
